Organism: Homo sapiens
Source: Probes & Drugs

Targets (4):
- DRD4 (dopamine receptor D4): cellular pActivity 5.21
- DRD1 (dopamine receptor D1): biochemical pActivity 5.14
- DRD3 (dopamine receptor D3): cellular pActivity 4.96
- DRD2 (dopamine receptor D2): cellular pActivity 4.68

Compound: PD090956
